Disease: Polyarteritis Nodosa, Childhood-Onset
Species: Homo sapiens
Database: Rat Genome Database disease ontology annotations
Description: Vasculitis, autoinflammation, immunodeficiency, and hematologic defects syndrome (VAIHS) is an autosomal recessive multisystem disorder with onset in childhood. The phenotype is highly variable, but most patients have features of a systemic vascular inflammatory disorder with skin ulceration and recurrent strokes affecting the small vessels of the brain resulting in neurologic dysfunction. Other features may include recurrent fever, elevated acute-phase proteins, myalgias, lesions resembling polyarteritis nodosa, and/or livedo racemosa or reticularis with an inflammatory vasculitis on biopsy. Some patients may have renal and/or gastrointestinal involvement, hypertension, aneurysms, or ischemic necrosis of the digits. Some patients present with clinical immunodeficiency. VAIHS is caused by homozygous or compound heterozygous mutation in the ADA2 gene (CECR1) on chromosome 22q11. (OMIM)
Identifier: DOID:9008412
Synonyms: ADA2 Deficiency; ADENOSINE DEAMINASE 2 DEFICIENCY; DADA2; PAN; VAIHS; VASCULITIS, AUTOINFLAMMATION, IMMUNODEFICIENCY, AND HEMATOLOGIC DEFECTS SYNDROME
Parent terms: is a polyarteritis nodosa
Evidence codes: IAGP association of genotype and phenotype

Genes annotated directly (2):
- ADA2 (adenosine deaminase 2): IAGP from ClinVar; IAGP from OMIM; IAGP from ClinVar PMID:12804991; 5 more
- SEPTIN5 (septin 5): IAGP from ClinVar PMID:24552284
